Organism: Homo sapiens
Source: miEAA, miRTarBase mature

microRNAs (5):
hsa-miR-607, hsa-miR-548o-3p, hsa-miR-3148, hsa-miR-4668-5p, hsa-miR-1323

microRNA set: TRAPPC8
